Disease: persistent hyperplastic primary vitreous
Species: Mus musculus
Database: Alliance of Genome Resources disease annotations
Description: A developmental vitreous disease that is characterized by leukocoria, strabismus and vision loss, caused by failure of primary vitreous and hyaloid vasculature to regress during embryological development.
Identifier: DOID:0060282
Synonyms: persistent fetal vasculature syndrome; persistent hyaloid arteries; Persistent Hyaloid Artery; persistent hyaloid vasculature; persistent hyaloid vasculatures
Parent terms: is a Eye Abnormalities; is a vitreous disease
Evidence codes: IEA electronic annotation

Associated genes (2):
- Atoh7 (atonal bHLH transcription factor 7): implicated via orthology, IEA based on ATOH7 (Hsa)
- Pdgfb (platelet derived growth factor subunit B): implicated via orthology, IEA based on PDGFB (Hsa)
